Transcription factor: Tfap4 (transcription factor AP4)
Organism: Mus musculus
Source: UniBind robust binding sites (part 1 of 5)
Method: ChIP-seq peaks with a well-placed motif match, within 1000 bases of a transcription start site; from most of the collection's experiments

Genes with a site, most supported first (13558):
Mrpl15, Lypla1, Gm37988, Atp6v1h, Rb1cc1, ENSMUSG00000090031, Pcmtd1, ENSMUSG00000097797, Rrs1, Mybl1, Vcpip1, Gm39590, Sgk3, Tcf24, ENSMUSG00000104025, Cspp1, Arfgef1, Tram1, Lactb2, Terf1, Rdh10, Stau2, Ube2w, Gm38342, Eloc,
D030040B21Rik, Jph1, Tram2, Tmem14a, Kcnq5, Ogfrl1, Smap1, Fam135a, Gm37580, Lmbrd1, Ptp4a1, Bag2, Zfp451, Imp4, Vma22, Ptpn18, ENSMUSG00000100280, ENSMUSG00000101223, Arhgef4, Smim39, Uggt1, Arid5a, Cnnm3, Ankrd39, Cox5b,
Actr1b, Tmem131, Mgat4a, Mrpl30, Mitd1, Eif5b, Txndc9, Aff3, Tbc1d8, Creg2, Map4k4, Mrps9, ENSMUSG00000041878, Tgfbrap1, AI597479, Tpp2, Tex30, Ercc5, Slc39a10, Tmeff2, Gm31812, Stat1, Gls, Mfsd6, Inpp1,
Hibch, Akap19, Ormdl1, Pms1, Gm28778, Asnsd1, Gm28551, Asdurf, Stk17b, Gm37863, Pgap1, Ankrd44, Mob4, Mars2, Plcl1, 1700066M21Rik, 4930558J18Rik, Maip1, Tyw5, Kctd18, Sgo2a, Ppil3, Nif3l1, Orc2, Gm15834,
Ndufb3, Hycc2, Cflar, Casp8, Stradb, Trak2, Als2, Fzd7, Sumo1, Nop58, Fam117b, Nbeal1, Cyp20a1, Abi2, Ino80d, Ino80dos, ENSMUSG00000086836, Klf7, Creb1, Mettl21a, Gm28982, Fzd5, Plekhm3, Idh1, Pikfyve,
Rpe, Acadl, Lancl1, ENSMUSG00000093843, Xrcc5, Arpc2, Pnkd, Tmbim1, Ctdsp1, Ttll4, Wnt10a, Cdk5r2, Zfand2b, Abcb6, Tuba4a, Dnajb2, Gm28294, Dnpep, Stk11ip, Acsl3, Utp14b, Ap1s3, Wdfy1, ENSMUSG00000104497, Mrpl44,
Dock10, Irs1, Rhbdd1, Agfg1, ENSMUSG00000093782, Trip12, Fbxo36, Sp140, Cab39, Itm2c, Psmd1, Nucleolin, ENSMUSG00000073627, Ptma, Pde6d, Cops7b, Eif4e2, Atg16l1, Hjurp, Arl4c, Lrrfip1, Ube2f, Hes6, Per2, Asb1,
Gpc1, Dusp28, Rnpepl1, 5033417F24Rik, Capn10, Sned1, Pask, Ppp1r7, Hdlbp, Septin2, Sept2, Thap4, Atg4b, Ing5, D2hgdh, St8sia4, Gin1, Ppip5k2, Zcchc2, Gm7160, Phlpp1, Bcl2, Kdsr, Dsel, Tsn,
Tfcp2l1, Gli2, Ralb, Epb41l5, Ptpn4, Dbi, 3110009E18Rik, Steap3, En1, Insig2, Gm37174, Actr3, Slc35f5, Mgat5, Ccnt2, 2900009J06Rik, Zranb3, R3hdm1, Mcm6, Cxcr4, Pfkfb2, Gm29427, Eif2d, Rassf5, Nuak2,
Dstyk, Rbbp5, 6030442K20Rik, Mdm4, Gm29257, Pik3c2b, Ppp1r15b, Gm26616, Btg2, Tmem183a, Cyb5r1, Adipor1, Klhl12, Gm37935, Ppp1r12b, Ube2t, Lgr6, Ptprv, Ptpn7, Arl8a, Rnpep, Timm17a, Ipo9, Csrp1, Tmem9,
Camsap2, Ddx59, 9230116N13Rik, Zfp281, Platr23, Gm28556, Nek7, Cdc73, Glrx2, Uchl5, Ro60, Gm29170, Rgs2, Swt1, Trmt1l, Rnf2, Edem3, 2810414N06Rik, Arpc5, Rgl1, Shcbp1l, Dhx9, Glul, Teddm2, Mir8114,
Gm9530, Acbd6, Cep350, ENSMUSG00000102833, Tor1aip1, Tor1aip2, Soat1, Abl2, Tor3a, ENSMUSG00000049881, Rasal2, Cryzl2, 4930523C07Rik, ENSMUSG00000104111, Mrps14, Rabgap1l, Rc3h1, Zbtb37, Gas5, Gm26224, Prdx6, Suco, Pigc, Gm38304, Mettl13,
Scyl3, Ccdc181, Sft2d2, Rcsd1, ENSMUSG00000102363, Pou2f1, Gm26665, Pogk, Fam78b, Gm16701, Uck2, ENSMUSG00000102909, ENSMUSG00000053925, B4galt3, Usp21, Dedd, Pfdn2, Nit1, Arhgap30, Usf1, Slamf7, Gm37065, Vangl2, Pex19, Dcaf8,
Pea15a, Igsf8, Pigm, Tagln2, ENSMUSG00000104351, Dusp23, Fmn2, Rgs7, Fh1, Exo1, Akt3, Gm37306, Desi2, Sccpdh, Coq8a, Stum, Parp1, Lin9, Acbd3, Gm38293, H3f3a, H3f3aos, Pycr2, Ephx1, Nvl,
Cnih4, Wdr26, Lbr, Gm5533, Degs1, Fbxo28, ENSMUSG00000102234, Capn2, Disp1, Aida, Brox, Mia3, Dusp10, 1700056E22Rik, Hlx, Mtarc2, Rrp15, ENSMUSG00000097784, Gm38155, Cenpf, Smyd2, Tatdn3, Nsl1, D730003I15Rik, Nenf,
Pacc1, Ints7, Dtl, Slc30a1, ENSMUSG00000097416, Mir3473c, Traf5, Gm26879, Gm10516, Gm37055, Kcnh1, Hhat, A330023F24Rik, Gm16897, Cr1l, Cr2, Mthfd1l, Akap12, Zbtb2, Fbxo5, Cnksr3, Ulbp1, Lrp11, Pcmt1, Ginm1,
Ppil4, Tab2, Stxbp5, ENSMUSG00000112146, Shprh, Fbxo30, ENSMUSG00000097007, Stx11, Phactr2, Fuca2, Adat2, Pex3, Aig1, Txlnb, Gm20655, Abracl, Reps1, Tnfaip3, Map7, Bclaf1, ENSMUSG00000069713, ENSMUSG00000092051, Hbs1l, Sgk1, E030030I06Rik,
Rps12, Gm23130, Stx7, Epb41l2, Echdc1, ENSMUSG00000110830, Rnf146, Gm30698, Cenpw, Hint3, Ncoa7, Hey2, Calhm6, Tspyl1, Tspyl4, Tube1, Fam229b, Fyn, Slc60a2b, ENSMUSG00000097890, Mfsd4b3-ps, Slc16a10, Rpf2, Gtf3c6, Amd1,
Fig4, Ak9, Zbtb24, Smpd2, Ppil6, Cep57l1, Sesn1, Afg1l, Snx3, Nr2e1, Ostm1, Sec63, Scml4, Pdss2, Bend3, Mtres1, Cd24a, Crybg1, ENSMUSG00000075162, Prdm1, Prep, Hace1, Ascc3, Sim1, Cep85l,
Gm47641, Mcm9, Tbc1d32, Hsf2, 4930467K11Rik, Pkib, Smpdl3a, Lims1, ENSMUSG00000055958, Dnajb12, Ddit4, Chst3, Psap, Vsir, Slc29a3, Unc5b, Tysnd1, Fam241b, Vps26a, Ddx21, Gm47257, Ddx50, Stox1, Ccar1, Slc25a16,
Rufy2, Herc4, ENSMUSG00000045391, Sirt1, Dnajc12, Jmjd1c, Nrbf2, Egr2, Ado, Rtkn2, Arid5b, Rhobtb1, A930033H14Rik, Cdk1, Ccdc6, Ube2d1, Cisd1, Ipmk, Gnaz, Bcr, Snrpd3, Gucd1, Gstt3, Gm20441, Derl3,
Smarcb1, Mmp11, Chchd10, Zfp280b, Prmt2, Dip2a, Pcnt, Lss, Pcbp3, Slc19a1, Pofut2, Gm10941, Slx9, Itgb2, Pttg1ip, Lrrc3, Icosl, Gatd3a, Pwp2, Trappc10, ENSMUSG00000112433, Agpat3, Gm47992, ENSMUSG00000112641, Rrp1,
Pdxk, Hacl2, Plpp2, Mier2, C2cd4c, Cdc34, Fgf22, Palm, Ptbp1, E130317F20Rik, Kiss1r, R3hdm4, Wdr18, Cnn2, Abca7, Arhgap45, Polr2e, Sbno2, Fam174c, Ndufs7, Gamt, 2310011J03Rik, Mex3d, Mbd3, ENSMUSG00000089228,
Onecut3, Atp8b3, Klf16, Adat3, Scamp4, Csnk1g2, Mknk2, Ap3d1, Dot1l, Sf3a2, Plekhj1, Oaz1, Sppl2b, Lsm7, Lmnb2, Gadd45b, Slc39a3, Thop1, Pias4, Eef2, ENSMUSG00000085779, Tbxa2r, Gipc3, Hmg20b, Mfsd12,
Fzr1, Nfic, Gna11, Tle2, Gm15917, AU041133, ENSMUSG00000112110, Hcfc2, Chst11, Washc4, Nuak1, Gm47962, Tcp11l2, Cry1, Pwp1, Prdm4, Gm19989, Hsp90b1, ENSMUSG00000092686, 1700113H08Rik, Chpt1, Utp20, Bltp3b, Ikbip, Apaf1,
Cdk17, Elk3, Mir7688, Snrpf, 4933408J17Rik, Usp44, Nr2c1, Ndufa12, Tmcc3, Plxnc1, Cradd, Socs2, 5730420D15Rik, Mrpl42, Ube2n, Eea1, Atp2b1, ENSMUSG00000112544, Ppp1r12a, Pawr, Osbpl8, Nap1l1, Atxn7l3b, ENSMUSG00000097185, Tph2,
Tbc1d15, Thap2, Zfc3h1, Kcnmb4, Kcnmb4os2, Cnot2, Rab3ip, ENSMUSG00000112627, Cct2, Cpsf6, Cpm, Mdm2, Slc35e3, Rap1b, Dyrk2, Cand1, Llph, Lemd3, Wif1, Gm48435, Gns, Rassf3, ENSMUSG00000111926, Kics2, Mon2,
Usp15, ENSMUSG00000099088, Gm4129, Atp23, Tsfm, Mettl1, Eef1akmt3, Marchf9, Cdk4, Pip4k2c, Dctn2, Mbd6, ENSMUSG00000092593, R3hdm2, Nxph4, ENSMUSG00000040195, ENSMUSG00000087163, Prim1, Naca, Ptges3, Atp5f1b, Snord59a, ENSMUSG00000111947, Baz2a, Timeless,
Stat2, Pan2, Coq10a, Rnf41, Gm26347, Myl6b, Esyt1, Gm29585, Zc3h10, Pa2g4, Erbb3, Ikzf4, Suox, Rab5b, Cdk2, Pym1, Dnajc14, Ormdl2, Sarnp, Gm31793, Pisd-ps1, Eif4enif1, Limk2, Rnf185, 8430429K09Rik,
Osbp2, Tcn2, Pes1, ENSMUSG00000084170, Sec14l2, Rnf215, Castor1, Nf2, Thoc5, Ap1b1, Ewsr1, Rhbdd3, Kremen1, Znrf3, Xbp1, Mrps24, Urgcp, Ube2d-ps, Polm, Ykt6, Nudcd3, A730071L15Rik, Tmed4, Ogdh, Zmiz2,
H2az2, ENSMUSG00000086839, Purb, Snora9, Snhg15, ENSMUSG00000085652, Fignl1, Sec61g, Fbxo48, Eldr, Pno1, Dnaaf10, Etaa1, ENSMUSG00000086468, Actr2, Cep68, Slc1a4, Sertad2, Aftph, Vps54, Ugp2, Gm12043, Wdpcp, Mdh1, Otx1,
B3gnt2, Zrsr1, Commd1, Commd1b, Cct4, Xpo1, Usp34, Ahsa2, 1700030C12Rik, Gm47279, Pus10, Pex13, Bcl11a, Fancl, Vrk2, ENSMUSG00000068314, Ccdc88a, Mtif2, Rps27a, Clhc1, Gm12092, Rtn4, Sptbn1, Psme4, Chac2,
Ubtd2, Stk10, Fbxw11, Npm1, Mat2b, Nudcd2, Hmmr, Slu7, Pwwp2a, Ttc1, Ublcp1, Rnf145, Lsm11, Thg1l, Sox30, Ifi47, ENSMUSG00000082116, Zfp62, Mgat1, Mapk9, Rnf130, Sqstm1, Mgat4b, Hnrnph1, Rufy1,
Zfp879, Zfp2, Clk4, Msantd5l, Phykpl, Sec24a, Xtbd1, Cdkl3, Vdac1, Zcchc10, Aff4, Rad50, Mir7671, Irf1, Fnip1, Cdc42se2, Lyrm7, Tnip1, Ccdc69, Gm2a, Slc36a1, G3bp1, Glra1, Mfap3, Fam114a2,
Galnt10, Sap30l, 2010001A14Rik, Zfp692, Rnf187, Trim11, 2310058D17Rik, Iba57, Guk1, Mrpl55, 2610507I01Rik, 2310033P09Rik, ENSMUSG00000072898, Snap47, Jmjd4, Zkscan17, 4933439C10Rik, Mprip, Flcn, ENSMUSG00000087249, Nt5m, Med9, Med9os, Pemt, Rai1,
Tom1l2, Drc3, Gid4, Atpaf2, Drg2, Alkbh5, Mief2, Mir5100, Dhrs7b, Natd1, Mapk7, B9d1, ENSMUSG00000060808, Epn2, Sack1g, Akap10, Specc1, Adora2b, Zfp287, Tvp23b, Hs3st3a1, Zkscan6, Usp43, ENSMUSG00000055134, Stx8,
Cfap52, Pik3r5, Rangrf, Pfas, Borcs6, ENSMUSG00000072809, Vamp2, Per1, 9130213A22Rik, Cntrob, Trappc1, Kcnab3, Rnf227, Cyb5d1, Naa38, Fxr2, Cd68, Eif4a1, Zbtb4, Nlgn2, Tmem256, Acap1, C1qbp, Pimreg, Txndc17,
4933427D14Rik, Gm57849, Mybbp1a, Spns2, Ube2g1, Pafah1b1, Mettl16, Srr, Smg6, Mir132, Mir212, Rpa1, Smyd4, Wdr81, Mir22hg, Prpf8, Myo1c, Crk, Ywhae, Rflnb, Nxn, Timm22, Abr, Gosr1, Nsrp1,
Mir423, Ssh2, Coro6, Git1, Trp53i13, Nufip2, Myo18a, Phf12, Flot2, Eral1, Fam222b, Tlcd1, Mir7653, Proca1, Supt6, Sdf2, Bltp2, Pigs, Unc119, Slc46a1, Sarm1, Poldip2, Vma12, Ift20, Tnfaip1,
Nlk, Ccnq, Ksr1, Wsb1, ENSMUSG00000070354, Evi2a, Utp6, Crlf3, Atad5, Rnf135, 5730455P16Rik, C030013C21Rik, Myo1d, Rffl, Nle1, Ap2b1, Mmp28, Taf15, Wfdc21, Heatr6, Synrg, Tada2a, Aatf, Lhx1, Lhx1os,
Dhrs11, 4930502E09Rik, Ggnbp2, Znhit3, Usp32, Appbp2, Appbp2os, Ppm1d, Bcas3, Med13, Tubd1, Rps6kb1, Vmp1, Ptrh2, Cltc, Rad51c, Tex14, Mks1, Dynll2, Akap1, Trim25, Dgke, Mmd, Hlf, Cox11,
Stxbp4, Utp18, Mbtd1, Nme2, Nme1, Nme1-nme2, Spag9, Luc7l3, Ankrd40, Cacna1g, Xylt2, Gm11542, Kat7, Gm11520, Fam117a, Gm11521, Spop, Nxph3, Ngfr, Zfp652, Zfp652os, Abi3, Gngt2, Atp5mc1, Nfe2l1,
Copz2, Mir152, Pnpo, Sp2, Gm11532, Scrn2, Kpnb1, Npepps, Gm11592, Socs7, Epop, Mllt6, Psmb3, Pip4k2b, Mir8102, Cwc25, Lasp1, Cacnb1, Gm11629, Stac2, Med1, Cdk12, Pgap3, Ikzf3, Zpbp2,
Ormdl3, Psmd3, ENSMUSG00000085955, Gm12359, Casc3, Rapgefl1, Rara, Eif1, Jup, Klhl10, Nt5c3b, Klhl11, Cnp, Dnajc7, Nkiras2, Kat2a, Hspb9, Rab5c, Stat5b, Stat5a, Stat3, Naglu, Psmc3ip, Tubg2, Plekhh3,
Ezh1, Rundc1, Gm27029, Ptges3l, Vat1, Rnd2, Nbr1, Brca1, Arl4d, Etv4, Dusp3, Cfap97d1, Tmem101, Lsm12, G6pc3, Atxn7l3, Ubtf, Fam171a2, Eftud2, Dnaaf19, Hexim1, Arhgap27, ENSMUSG00000085733, Plekhm1, Arf2,
ENSMUSG00000106014, Kansl1, Tlk2, ENSMUSG00000099681, Tanc2, Cyb561, Gm9910, Dcaf7, Ddx42, Ccdc47, Cd79b, Snord104, Gm22711, ENSMUSG00000105884, Tex2, Pecam1, Milr1, Polg2, Cep95, Smurf2, ENSMUSG00000099125, Kpna2, 1810010H24Rik, Cep112, Rgs9,
Gna13, Gm11696, Amz2, Arsg, Slc16a6, Wipi1, Prkar1a, Abca5, Kcnj2, Sstr2, Cog1, Vcf1, Cdc42ep4, Rpl38, Kif19a, Rab37, Nat9, Slc38a12, Hid1, Mrpl58, Jpt1, Sumo2, Nup85, Gga3, Mrps7,
Mif4gd, Slc25a19, Grb2, Tmem94, Tsen54, Itgb4, Galk1, H3f3b, Unk, Unc13d, Wbp2, Trim47, Trim65, Mrpl38, Acox1, Ten1, Exoc7, Rnf157, Ubald2, Prpsap1, Rhbdf2, Jmjd6, Mettl23, Srsf2, Mfsd11,
Snhg20, ENSMUSG00000088529, Mir6516, Sec14l1, Septin9, Tmc6, Syngr2, Gm20708, Birc5, Pgs1, Engase, Cbx2, Cbx8, ENSMUSG00000086306, Ccdc40, Tbc1d16, Gaa, Eif4a3, Rnf213, Endov, A930037H05Rik, Chmp6, Baiap2, Gm11767, Cep131,
Tepsin, Ndufaf8, 0610009L18Rik, Actg1, Nploc4, Oxld1, Ccdc137, Hgs, Arl16, Slc25a10, ENSMUSG00000086929, Mcrip1, Alyref, Anapc11, Pcyt2, Sirt7, Mir6936, Mafg, Aspscr1, Gps1, Rfng, Slc16a3, Csnk1d, Ogfod3, Hexd,
Narf, Foxk2, Wdr45b, Rab40b, Fn3krp, Qtgal, Metrnl, Rab10os, Rab10, Gm26520, Kif3c, Dtnb, Dnmt3a, Efr3b, Dnajc27, Adcy3, Ncoa1, Fkbp1b, Ubxn2a, Ldah, Hs1bp3, Laptm4a, Wdr35, Ttc32, Smc6,
Gen1, Cyria, Nbas, Trib2, Lpin1, Slc66a3, Cimip5, Pdia6, Odc1, Hpcal1, Gm48398, ENSMUSG00000069755, 3110053B16Rik, Asap2, Cpsf3, ENSMUSG00000062352, Iah1, Adam17, Gm49586, Rrm2, Id2, ENSMUSG00000113669, Cmpk2, Rnaseh1, Adi1,
Tmem18, Sh3yl1, Acp1, Dld, Cbll1, Gm29541, Bcap29, Prkar2b, Ccdc71l, Nampt, Atxn7l1, F730043M19Rik, Snx13, Tspan13, Arl4a, Arl4aos, Ifrd1, Gm7008, Mir1938, Dock4, Zfp277, Immp2l, Pnpla8, Gm47096, Nova1,
G2e3, Scfd1, Strn3, Heatr5a, Dtd2, Arhgap5, Gm47552, Sptssa, Mettl28, Srp54a, Ppp2r3c, Prorp, Nfkbia, Ralgapa1, ENSMUSG00000046747, ENSMUSG00000092949, Brms1l, Sec23a, Pnn, Fbxo33, Gm527, Klhl28, Togaram1, Fkbp3, Fancm,
Gm47870, Mgat2, Rpl36al, 9330151L19Rik, Gm49383, Pole2, Gm47545, Klhdc2, ENSMUSG00000099250, ENSMUSG00000105145, ENSMUSG00000105398, Arf6, ENSMUSG00000052673, 5830428M24Rik, Vcpkmt, Sos2, Cdkl1, ENSMUSG00000020992, Atl1, Map4k5, Sav1, Tmx1, Actr10, Arid4a, 3110056K07Rik,
Gpr135, Jkamp, L3hypdh, Pcnx4, Dhrs7, Ppm1a, Mnat1, Trmt5, Slc38a6, Hif1a, Ppp2r5e, Wdr89, Sgpp1, Syne2, Mthfd1, Gm47525, Akap5, Zbtb1, Plekhg3, Mir5135, Fntb, Churc1, Fut8, ENSMUSG00000112150, Gphn,
Gm48226, Atp6v1d, Eif2s1, Pigh, Vti1b, Rdh11, Rad51b, Zfyve26, ENSMUSG00000112545, Dcaf5, Exd2, Gm26796, Susd6, Gm47941, Srsf5, ENSMUSG00000112880, Cox16, S2bpcox16, Synj2bp, Gm17191, ENSMUSG00000091947, Map3k9, ENSMUSG00000113303, Sipa1l1, Dcaf4,
Zfyve1, Rbm25, Psen1, Numb, Gm26571, Acot2, Acot6, Mideas, Ptgr2, Zfp410, Gm47484, Entpd5, Bbof1, Rnf113a2, Syndig1l, Ltbp2, Ylpm1, Dlst, Eif2b2, Mlh3, Tmed10, Gm47819, Fos, Ttll5, Erg28,
Gstz1, Pomt2, Tmed8, Samd15, Sptlc2, Slirp, ENSMUSG00000079036, Snw1, Gtf2a1, Sel1l, Kcnk10, Zc3h14, Eml5, Foxn3, Gm26839, Psmc1, Gm10433, Gm48296, Calm1, Ttc7b, Tc2n, Trip11, ENSMUSG00000093579, Rin3, Golga5,
Chga, Itpk1, Lyset, Moap1, Ppp4r4, Syne3, Glrx5, ENSMUSG00000088789, ENSMUSG00000113722, Papola, Vrk1, Cyp46a1, ENSMUSG00000112971, Slc25a29, Begain, Ppp2r5c, Dync1h1, Gm35558, Hsp90aa1, Wdr20, Gm26912, Ankrd9, Traf3, Cdc42bpb, Mark3,
2810029C07Rik, Gm15996, Ppp1r13b, Atp5mj, Inf2, Adss1, Akt1, Zbtb42, Cep170b, Jag2, Nudt14, Brf1, 9230104M06Rik, Pacs2, Tedc1, Ighj4, Ncapg2, D430020J02Rik, Cdca7l, Asb13, Pitrm1, Pfkp, Wdr37, Gm48374, Idi1,
Gm48574, Gtpbp4, Zmynd11, Edaradd, ENSMUSG00000065158, Lyst, Tbce, Ggps1, Arid4b, Rala, ENSMUSG00000113528, Stard3nl, Gm42683, Elmo1, Trim27, ENSMUSG00000082396, Zkscan8, H2ac13, H2bc13, ENSMUSG00000105014, H4c12, Prss16, H4c9, Gm48356, Zfp322a,
Abt1, H2ac10, ENSMUSG00000105109, H3c8, H3c7, H4c6, H3c6, H2bc8, H2ac8, ENSMUSG00000104771, H1f4, H1f2, H3c3, ENSMUSG00000106595, ENSMUSG00000106203, ENSMUSG00000085603, Ripor2, BC005537, Aldh5a1, ENSMUSG00000086448, E2f3, Exoc2, ENSMUSG00000056257, A530084C06Rik, Gmds,
ENSMUSG00000113965, Wrnip1, Serpinb6a, Ripk1, Tubb2a, Psmg4, Prpf4b, Eci2, Cdyl, Fars2, Lyrm4, Rreb1, Txndc5, Bloc1s5, Gm47400, Eef1e1, Slc35b3, ENSMUSG00000096932, Pak1ip1, A730081D07Rik, Elovl2, Smim13, Nedd9, ENSMUSG00000114585, Tmem170b,
Tbc1d7, Sirt5, Nol7, Ranbp9, Mcur1, Gm33195, Jarid2, Dtnbp1, Mylip, Atxn1, Nhlrc1, Tpmt, Kdm1b, Dek, ENSMUSG00000114681, Zfp169, ENSMUSG00000053181, ENSMUSG00000097375, Fam120a, Wnk2, Ninj1, Card19, Susd3, Ippk, Spin1,
Nxnl2, Cks2, Sema4d, Gadd45g, Syk, Nfil3, Sptlc1, ENSMUSG00000025867, Simc1, 4833439L19Rik, Arl10, Higd2a, Nop16, Faf2, Rnf44, Tspan17, Nsd1, Pdlim7, Ddx41, ENSMUSG00000114633, Fam193b, Tmed9, B4galt7, Caml, Ddx46,
B230219D22Rik, Macroh2a1, Fbxl21, Smad5, ENSMUSG00000098328, ENSMUSG00000098614, ENSMUSG00000098732, Hnrnpa0, Ubqln1, Gkap1, Hnrnpk, Rmi1, Naa35, Golm1, Isca1, ENSMUSG00000089875, Tut7, ENSMUSG00000114354, ENSMUSG00000096212, ENSMUSG00000113626, Zfp808, Fancc, ENSMUSG00000102282, Ercc6l2, Slc35d2,
Zfp367, Gm47513, Habp4, Cdc14b, 1810034E14Rik, Prxl2c, Cdk20, ENSMUSG00000113696, Slc71a2, Ptdss1, Mterf3, Zfp708, Rsl1, Zfp87, Gm26965, Zfp729a, ENSMUSG00000114923, Zfp738, Tent4a, Srd5a1, Nsun2, Ube2ql1, Med10, Ice1, Ndufs6,
Mrpl36, Lpcat1, Clptm1l, Tert, Slc12a7, Nkd2, Trip13, Brd9, Cep72, Gm47469, Erap1, Cast, Ell2, ENSMUSG00000114125, Rfesd, Arsk, Skic3, Arb2a, Arrdc3, ENSMUSG00000089827, Lysmd3, Polr3g, Mblac2, Tmem161b, A230107N01Rik,
Ccnh, Rasa1, ENSMUSG00000089940, Rps23, Ssbp2, Zcchc9, Ankrd34b, Zfyve16, Serinc5, Mtx3, Tent2, Arsb, Gm47210, Ap3b1, Gm9776, Tbca, Zbed3, F2r, Polk, Cert1, Gm48133, Hmgcr, Gcnt4, Enc1, Arhgef28,
Btf3, Gm9828, Fcho2, Tnpo1, Ptcd2, Mrps27, Gtf2h2, Marveld2, Rad17, ENSMUSG00000052293, ENSMUSG00000078941, Cdk7, Ccnb1, Pik3r1, Mast4, Erbin, Nln, Sgtb, Trappc13, Trim23, Shld3, Ppwd1, Cenpk, Rnf180, Dimt1,
Kif2a, 3830408C21Rik, Smim15, Ercc8, Ndufaf2, Elovl7, Pde4d, Mir1904, Plk2, Gpbp1, Mier3, Map3k1, Gm15326, Il6st, Slc38a9, Mtrex, Dhx29, Ccno, Ndufs4, Gm10734, Pelo, Parp8, Nnt, ENSMUSG00000116207, Paip1,
Rpp14, Pxk, Kctd6, Fhit, Atxn7, Thoc7, Psmd6, Il3ra, Oxsm, Gm47794, Ngly1, Top2b, Nr1d2, Ube2e1, Gng2, Saysd1, Kcnk5, Dnajc9, Mrps16, Anxa7, Ppp3cb, 1810062O18Rik, Usp54, ENSMUSG00000099966, Pofut4,
Chchd1, ENSMUSG00000097577, Zswim8, Ndst2, Camk2g, Gm30108, Vcl, Ap3m1, Adk, Kat6b, Samd8, Vdac2, Comtd1, A430057M04Rik, Gm26660, Gm32307, Zcchc24, Dennd6a, Appl1, Il17rd, Arhgef3, Ccdc66, Dcp1a, Prkcd, Sfmbt1,
Pbrm1, Nisch, Bap1, Phf7, Capn7, Sh3bp5, Hacl1, Btd, Gm49387, Ankrd28, Ncoa4, Timm23, Parg, Ogdhl, Ercc6, ENSMUSG00000115523, Mapk8, Bmpr1a, Wapl, ENSMUSG00000115007, Ccser2, Ghitm, Txndc16, Gpr137c, Ero1a,
Psmc6, Styx, Gnpnat1, Ddhd1, Mir5131, Gmfb, Cgrrf1, ENSMUSG00000061510, Mapk1ip1l, ENSMUSG00000114977, Ktn1, Ap5m1, Exoc5, Naa30, Ttc5, Parp2, Rpph1, Tep1, Gm26782, Pip4p1, Zfp219, Chd8, Gm43766, Tox4, Rab2b,
Mettl3, Abhd4, Oxa1l, Mrpl52, ENSMUSG00000096030, Lrp10, ENSMUSG00000115767, Haus4, Psmb5, Acin1, Homez, Ppp1r3e, Slc22a17, Zfhx2, Thtpa, Gm23596, Carmil3, Ipo4, Tm9sf1, Gm49747, Tinf2, Gm49067, Rabggta, Dhrs1, Nop9,
Cpap, Parp4, Mphosph8, Btf3-ps18, Zmym5, Zmym2, Cryl1, Ift88, Il17d, Xpo4, Lats2, Gm49361, Ska3, Mrpl57, Micu2, ENSMUSG00000097303, Cab39l, Setdb2, Mtmr6, Spata13, Kpna3, Dleu2, ENSMUSG00000097997, ENSMUSG00000098626, ENSMUSG00000102151,
Dleu7, Wdfy2, Mir8098, Ctsb, Fdft1, Mtmr9, Hmbox1, Ints9, Extl3, Nuggc, Ccdc25, Dpysl2, Gm5464, Bnip3l, Ppp2r2a, Kctd9, Cdca2, ENSMUSG00000114446, Bin3, Ccar2, 9930012K11Rik, Slc39a14, Polr3d, Mir320, Bmp1,
Reep4, Nudt18, Fndc3a, Rcbtb2, Itm2b, Med4, Zc3h13, Cog3, Tpt1, Gm4285, Tsc22d1, Dgkh, Rgcc, Kbtbd7, Elf1, Sugt1, Gm9748, Diaph3, Klf12, Uchl3, Mir5130, Kctd12, ENSMUSG00000114980, Fbxl3, Mycbp2,
Slain1, ENSMUSG00000093192, Pou4f1, Ndfip2, Gpr180, Abcc4, Dzip1, Dnajc3, Ipo5, Stk24, Dock9, Tm9sf2, Zic2, 2610035F20Rik, Ggact, 4930594M22Rik, Tmtc4, Fbxo4, Rimoc1, Gm2093, Oxct1, ENSMUSG00000087221, Wdr70, Lmbrd2, Skp2,
Tars1, Sub1, Zfr, Mtmr12, Golph3, 1810049J17Rik, Drosha, 6030458C11Rik, Myo10, Retreg1, Zfp622, Otulinl, Trio, Dap, Marchf6, Mtdh, Vps13b, Cox6c, Rnf19a, Gm34150, Ankrd46, Pabpc1, Gm34529, Zfp706, Gm26766,
Rrm2b, ENSMUSG00000115249, Ubr5, Gm49312, Klf10, Azin1, Gm49077, Atp6v1c1, Slc25a32, Dcaf13, Emc2, Gm10373, Eny2, Nudcd1, Ebag9, Sybu, Utp23, Ext1, Dscc1, Mtbp, Mrpl13, Derl1, Tbc1d31, 9130401M01Rik, Atad2,
Ntaq1, Fbxo32, Gm15943, Tmem65, Rnf139, Gm49356, Ndufb9, Tatdn1, Mtss1, Sqle, Washc5, Nsmce2, Gm36677, Trib1, Myc, Cyrib, Asap1, Phf20l1, Ndrg1, ENSMUSG00000091412, St3gal1, Trappc9, Chrac1, Ptk2, Gm49066,
Dennd3, ENSMUSG00000099958, Ptp4a3, Arc, 4933427E11Rik, Jrk, Ly6e, Zfp41, ENSMUSG00000099034, Top1mt, Mafa, Zc3h3, Gsdmd, Naprt, Eef1d, Tigd5, Zfp623, Zfp707, ENSMUSG00000116120, Ccdc166, Scrib, Puf60, Plec, Grina, Gpaa1,
Cyc1, Sharpin, Hgh1, Mroh1, Dgat1, Scrt1, Fbxl6, Slc52a2, Cpsf1, Tonsl, Zftraf1, Kifc2, Ppp1r16a, Slc33a2, Arhgap39, Zfp251, Zfp7, Gm49527, Commd5, 1110038F14Rik, Txn2, Foxred2, Ift27, Gm49694, Rac2,
Cyth4, Elfn2, Mfng, Card10, Gga1, Sh3bp1, Gm49510, ENSMUSG00000084864, Pdxp, Triobp, Eif3l, Micall1, Polr2f, 1700088E04Rik, Pick1, Gm49486, Csnk1e, Tomm22, Josd1, Gtpbp1, Dnal4, Cbx6, Npcd, Syngr1, Tnrc6b,
Gm49512, Adsl, Sgsm3, Slc25a17, Xpnpep3, St13, Rbx1, L3mbtl2, Zc3h7b, Tef, Tob2, Gm49476, Pmm1, Ccdc134, Srebf2, Tnfrsf13c, Cenpm, Smdt1, Gm20324, Gm29019, Rrp7a, Poldip3, Rnu12, Pacsin2, Ttll1,
Tspo, Ttll12, Rtl6, Prr5, Phf21b, 5031439G07Rik, Siral2, Atxn10, Lncppara, Ppara, Cdpf1, Gtse1, Trmu, Gm49548, Celsr1, Brd1, Zbed4, Creld2, Alg12, Pim3, Mapk12, Mapk11, Plxnb2, Dennd6b, Ppp6r2,
Sbf1, Ncaph2, Lmf2, Sco2, Chkb, ENSMUSG00000079242, Gm44502, Rabl2, Slc2a13, Yaf2, Zcrb1, Pphln1, Prickle1, Ano6, ENSMUSG00000097643, Arid2, Slc38a1, Slc38a2, Pced1b, Amigo2, Rpap3, Endou, Rapgef3, Hdac7, Tmem106c,
Pfkm, Senp1, ENSMUSG00000097150, Asb8, Ccnt1, ENSMUSG00000091050, Drc2, Arf3, Prkag1, Rhebl1, Gm49442, Tuba1b, ENSMUSG00000116223, Tuba1c, Prpf40b, Fmnl3, Tmbim6, Nckap5l, Cers5, Larp4, ENSMUSG00000100084, Dip2b, Atf1, Slc11a2, Gm5475,
Letmd1, ENSMUSG00000097827, Tfcp2, Pou6f1, Gm49492, 1110013H19Rik, Smagp, Bin2, Slc4a8, Nr4a1, Gm49499, Eif4b, Zfp740, Pcbp2, Map3k12, Atp5mc2, Mir688, Cbx5, Copz1, Zfp385a, Itga5, Zfp263, Zfp597, Naa60, Gm20695,
Crebbp, Tfap4, Pam16, Dnaja3, Hmox2, Cdip1, Mgrn1, Anks3, Dnaaf8, Rogdi, Glyr1, Ubn1, Eef2kmt, Mettl22, Carhsp1, Clec16a, Socs1, Prm1, Rmi2, Litaf, Snn, Zc3h7a, Gspt1, Mir1945, Ercc4,
Mrtfb, Bfar, Pphln1-ps1, Rrn3, Ntan1, ENSMUSG00000099314, Mpv17l, Pdxdc1, Marf1, Nde1, Abcc1, Snai2, Prkdc, Mcm4, Cebpd, Pkp2, Spag6l, Top3b, Mapk1, 2610318N02Rik, Mir130b, Mir301b, Sdf2l1, Ccdc116, Ydjc,
Rimbp3, Hic2, Gm49573, Tmem191, Snap29, Pi4ka, Crkl, Lztr1, Smpd4, Klhl6, Yeats2, Abcc5, Dvl3, Gm16618, Ap2m1, Abcf3, Gm15760, Alg3, Eef1akmt4, Eef1ece2, Psmd2, Ephb3, Magef1, Vps8, Ehhadh,
Map3k13, 1300002E11Rik, Dgkg, Dnajb11, Tbccd1, Rfc4, ENSMUSG00000116733, Bcl6, Gm37419, Opa1, 4632428C04Rik, Hes1, Atp13a3, Xxylt1, Acap2, Bdh1, Gm15743, Dlg1, Pigz, Gm49731, Ncbp2, Ncbp2as2, Pak2, Rnf168, Pcyt1a,
Tfrc, Rubcn, Fyttd1, Iqcg, Rpl35a, Lmln, Osbpl11, Heg1, Itgb5, Ccdc14, Hspbap1, Parp14, Dtx3l, Kpna1, ENSMUSG00000086324, Fam162a, Mix23, Iqcb1, Eaf2, Golgb1, Gm49599, Hcls1, Stxbp5l, Rabl3, Gtf2e1,
Ndufb4, Gsk3b, Timmdc1, Poglut1, Arhgap31, Igsf11, 4932412D23Rik, Zdhhc23, Naa50, Atp6v1a, Gtpbp8, Atg3, Slc35a5, Btla, Abhd10, Nectin3, Cip2a, Dzip3, Ift57, Cd47, ENSMUSG00000022639, Cblb, Nxpe3, Cep97, Zbtb11,
ENSMUSG00000102101, Trmt10c, Tfg, Nit2, ENSMUSG00000097876, Filip1l, Cmss1, Cpox, Arl6, 4930547E14Rik, Arl13b, Zfp654, Cggbp1, Chmp2b, Hspa13, Samsn1, 4930478L05Rik, D16Ertd472e, Mir155hg, App, Hemk2, Usp16, Scaf4, Hunk, Mis18a,
Urb1, Cfap298, ENSMUSG00000116607, Synj1, Paxbp1, 4931406G06Rik, Il10rb, Ifnar1, Ifngr2, Tmem50b, Mrps6, Slc5a3, Gm49711, Rcan1, Runx1, Dop1b, Chaf1b, Vps26c, Ripk4, Zbtb21, ENSMUSG00000116838, Tfb1m, 1700102H20Rik, Tmem242, Zdhhc14,
Synj2, Tulp4, Tmem181a, Dynlt1f, Ezr, Rsph3b, Gm49719, Rnaset2b, Gm49721, Rsph3a, Gm1604a, Rnaset2a, Gm49673, Mpc1, Prkn, Pacrg, Agpat4, Map3k4, 4732491K20Rik, Igf2r, Wtap, ENSMUSG00000085705, Afdn, Tcte2, Gm49936,
Wdr27, 1600012H06Rik, Psmb1, Prdm9, Chd1, Rgmb, Ppp2r1a, Gm49761, Zfp54, Zfp51, Gm49691, Zfp53, Gm50433, Zfp52, 9330136K24Rik, Zfp983, ENSMUSG00000117070, Zfp229, Zfp944, Zfp758, Zfp946, Zfp945, Zfp213, Gm53023, Pkmyt1,
Srrm2, ENSMUSG00000117488, Pdpk1, Amdhd2, Atp6v0c, Ccnf, Rnps1, D330041H03Rik, Pgp, Traf7, Snord60, Rab26os, Pkd1, Tsc2, Nthl1, Nherf2, Zfp598, Tbl3, Rps2, Snora64, Snora78, ENSMUSG00000090101, Ndufb10, Hagh, Fahd1,
Spsb3, Nubp2, Mrps34, Eme2, Mapk8ip3, Ift140, Cramp1, Telo2, Clcn7, Unkl, Tsr3, Gnptg, Ube2i, Ciao3, Antkmt, Metrn, Fbxl16, Jmjd8, Stub1, Wdr90, Mcrip2, Mettl26, Rab40c, Capn15, 1700022N22Rik,
Rab11fip3, Pgap6, Mrpl28, Axin1, Fam234a, Dusp1, Ergic1, Phf1, Gm50295, Itpr3, Lemd2, Srsf3, Gm16196, Ppil1, Gm50068, BC004004, ENSMUSG00000117575, Tbc1d22b, Tmem217, Tmem217b, Gm28052, Rnf8, ENSMUSG00000098374, ENSMUSG00000117376, Ccdc167,
ENSMUSG00000117434, Zfand3, Gm50019, Btbd9, Gm50240, Glo1, Slc37a1, ENSMUSG00000118295, Wdr4, Gm50103, U2af1, Sik1, Pdxk-ps, Brd4, Gm26549, Akap8l, Wiz, ENSMUSG00000084600, Rasal3, Zfp799, Zfp870, Zfp563, Zfp414, Tubb5, ENSMUSG00000092368,
Cenpq, Mmut, Cd2ap, Tnfrsf21, Slc25a27, Cyp39a1, Supt3, Aars2, Slc35b2, Hsp90ab1, Mrpl14, Tmem63b, Mrps18a, Lrrc73, Abcc10, Zfp318, Srf, Cul7, Ppp2r5d, Cnpy3, Pex39, Tbcc, Ubr2, Mrps10, Ccnd3,
Tfeb, Foxp4, Treml2, Mocs1, Rftn1, Plcl2, Satb1, ENSMUSG00000103753, Sgo1, Sema6b, Mydgf, Dpp9, Mir7b, A230051N06Rik, Plin3, Uhrf1, Kdm4b, Safb2, Safb, Micos13, Ranbp3, Vmac, Nrtn, Dus3l, Alkbh7,
Gtf2f1, ENSMUSG00000109739, Khsrp, Slc25a23, Dennd1c, Tnfsf14, Trip10, Vav1, Fbxl17, Fer, A930002H24Rik, Vapa, Rab31, Ppp4r1, Ralbp1, Twsg1, Ndufv2, Mtcl1, Gm49937, Zbtb14, ENSMUSG00000073374, Tgif1, Myl12b, Lpin2, Smchd1,
Ndc80, Mettl4-ps1, Spdyaos, Ypel5, Spast, Slc30a6, Yipf4, Fam98a, Fez2, Strn, Cebpz, Ndufaf7, Prkd3, Cdc42ep3, Gm17315, Rmdn2, Srsf7, Ttc39d, Dhx57, Morn2, Arhgef33, Gm10190, Sos1, Thumpd2, Eml4,
Cox7a2l, Haao, Zfp36l2, Thada, Plekhh2, Ppm1b, 1110020A21Rik, Epas1, Rhoq, ENSMUSG00000117628, Pigf, Cript, Socs5, Mcfd2, Ttc7, 4833418N02Rik, Msh6, Mettl4, 2700099C18Rik, Bambi, Map3k8, 4833419F23Rik, Gm50096, Mtpap, Zfp438,
Zeb1, ENSMUSG00000063087, ENSMUSG00000103138, Arhgap12, Kif5b, ENSMUSG00000117519, Epc1, Mir1893, Gm28529, Rab18, Gm18763, Thoc1, Usp14, Rock1, Esco1, Abhd3, 4930563E18Rik, Mib1, Cables1, Mir1901, ENSMUSG00000097440, Riok3, Rmc1, Ttc39c, Cabyr
